# Macrophage Peripheral Blood Human

Organism: Homo sapiens
Source: Enrichr library CellMarker 2024
Set type: marker genes of a cell type
Resource: http://bio-bigdata.hrbmu.edu.cn/CellMarker/

Genes (15):
- CD163 (CD163 molecule)
- CD36 (CD36 molecule (CD36 blood group))
- CD68 (CD68 molecule)
- CD83 (CD83 molecule)
- CSF1R (colony stimulating factor 1 receptor)
- FCGR1A (Fc gamma receptor Ia)
- FCGR3A (Fc gamma receptor IIIa)
- IFI6 (interferon alpha inducible protein 6)
- IL1B (interleukin 1 beta)
- LYZ (lysozyme)
- MARCO (macrophage receptor with collagenous structure)
- MS4A4A (membrane spanning 4-domains A4A)
- STAT1 (signal transducer and activator of transcription 1)
- TNF (tumor necrosis factor)
- VSIG4 (V-set and immunoglobulin domain containing 4)
